GO term: histone deacetylase complex
Species: Schizosaccharomyces pombe
Database: Gene Ontology annotations
Description: A protein complex that possesses histone deacetylase activity.
Identifier: GO:0000118
Synonyms: HDAC complex
Parent terms: is a nuclear protein-containing complex; is a catalytic complex; part of nucleoplasm
Child terms with annotated genes: Swr1 complex (16); NuRD complex (4); Set3 complex (5); Rpd3L-Expanded complex (16); Sin3-type complex (16)
Aspect: cellular component
Evidence codes: IBA biological aspect of ancestor; IDA direct assay

Genes annotated directly (2):
- clr3 (class 2 histone deacetylase Clr3): part of, IBA
- msc1 (Swr1 complex histone demethylase subunit Msc1): part of, IDA PMID:15082762

Further genes annotated to more specific terms (39):
cti6 swc3 swc5 snt1 alp13 laf1 act1 mst1 vps71 set3 rvb1 yaf9 sir2 rxt3 rxt2 cph2 swc4 tra2 pst2 clr2 sds3 hif2 rvb2 pst3 pst1
cph1 bdf1 png2 hos2 swr1 clr6 mit1 alp5 laf2 swc2 prw1 arp6 clr1 dep1
